lactose intolerance
Xenopus laevis, Alliance of Genome Resources disease annotations

A carbohydrate metabolic disorder that is characterized by the impaired ability to digest lactose.

Identifier: DOID:10604
Synonyms: alactasia; Dairy Product Intolerance; Hypolactasia; Lactose Malabsorption; LM - lactose malabsorption; milk sugar intolerance
Parent terms: is a carbohydrate metabolic disorder; is a Malabsorption Syndromes
Evidence codes: IEA electronic annotation

Associated genes (4):
- mcm6.2.L (minichromosome maintenance complex component 6 gene 2 L homeolog): implicated via orthology, IEA based on MCM6 (Hsa)
- mcm6.2.S (minichromosome maintenance complex component 6 gene2 S homeolog): implicated via orthology, IEA based on MCM6 (Hsa)
- mcm6.L (minichromosome maintenance complex component 6 L homeolog): implicated via orthology, IEA based on MCM6 (Hsa)
- mcm6.S (minichromosome maintenance complex component 6 S homeolog): implicated via orthology, IEA based on MCM6 (Hsa)
